Organism: Homo sapiens
Source: miEAA, miRPathDB GO Biological process mature

microRNAs (22):
hsa-miR-4758-5p hsa-miR-4464 hsa-miR-1296-3p hsa-miR-5688 hsa-miR-486-3p hsa-miR-3144-5p hsa-miR-100-5p hsa-miR-3175 hsa-miR-6763-5p hsa-miR-1343-5p hsa-miR-495-3p hsa-miR-765 hsa-miR-424-3p hsa-miR-4748 hsa-miR-548ad-3p hsa-miR-1238-5p hsa-miR-3150a-3p hsa-miR-491-5p hsa-miR-8065 hsa-miR-3616-3p hsa-miR-1255a hsa-miR-1255b-5p

microRNA set: positive regulation of translational termination
